GO term: negative regulation of inflammatory response to antigenic stimulus
Species: Gallus gallus
Database: Gene Ontology annotations
Description: Any process that stops, prevents, or reduces the frequency, rate, or extent of an inflammatory response to an antigenic stimulus.
Identifier: GO:0002862
Synonyms: down regulation of inflammatory response to antigenic stimulus; down-regulation of inflammatory response to antigenic stimulus; downregulation of inflammatory response to antigenic stimulus
Parent terms: is a regulation of inflammatory response to antigenic stimulus; is a negative regulation of inflammatory response; is a negative regulation of immune response
Regulates: negatively regulates inflammatory response to antigenic stimulus
Aspect: biological process
Evidence codes: IEA electronic annotation

Genes annotated directly (2):
- MKRN2 (makorin ring finger protein 2): involved in, IEA
- PSMA1 (proteasome subunit alpha 1): involved in, IEA
